Organism: Aspergillus nidulans FGSC A4
Source: Gene Ontology annotations
Aspect: biological process
Evidence codes: IEA electronic annotation

Genes annotated directly (1):
- ANIA_02731 (type I HSP40 co-chaperone YDJ1): involved in, IEA

Further genes annotated to more specific terms (3):
ANIA_00927, fes1, npl4

GO term: cytoplasm protein quality control
The chemical reactions and pathways resulting in the breakdown of misfolded proteins in the cytoplasm, which are either targeted to cytoplasmic proteasomes for degradation or protected by chaperones to shield thermosensitive proteins from degradation until conditions allow disaggregation and refolding.
Identifier: GO:0140455
Parent terms: is a protein quality control for misfolded or incompletely synthesized proteins
Child terms with annotated genes: cytoplasm protein quality control by the ubiquitin-proteasome system (3)
